Organism: Homo sapiens
Source: Enrichr library Orphanet Augmented 2021
Set type: genes associated with a disease
Resource: http://www.orphadata.org/

Genes (101):
MYMK KLHL40 ART1 LRRC30 TRIM55 CAV3 MYOZ1 DES MYOD1 TBX15 MYOT MYH8 HRC KLHL41 ASB15 CSRP3 XIRP1 MYH7 MYH4 H1-9P MYL2 SGCA PPP1R3A SCN4A CAVIN4
LBX1 KLHL38 DHRS7C PDLIM3 SALL4P7 ACTC1 MYL3 SLN MYF6 MYOZ2 CACNG1 MYL1 MYL11 C10orf71 CHRND TATDN2P3 LMOD3 MYO18B RBFOX1 MYH2 APOL5 ATP2A1 KBTBD13 COX6A2 TRDN
MSTN SMCO1 MYOM3 MYBPC1 SMYD1 IGFN1 MYOG TRIM54 LRRC14B LMOD2 AMPD1 HSPB3 CASQ2 ACTA1 RPL7P3 MYH13 LDB3 STYXL2 SGCG MUSK FGF6 VGLL2 MYF5 TNNC2 PPDPFL
ACTN2 UNC45B NRAP MYH1 NEB TNNI1 SMPX CKM MYBPC2 CHRNA1 SRL YIPF7 MYH6 PRKAG3 CDH15 ASB10 SYNPO2L MYH3 TMEM233 DUSP29 ASB5 CACNA1S HJV TRIM63 ATP1B4
XIRP2

Gene set: Carney complex-trismus-pseudocamptodactyly syndrome ORPHA:319340
